# L-796,778

Organism: Homo sapiens
Source: Probes & Drugs

Targets (4):
- SSTR1 (somatostatin receptor 1): biochemical pActivity 5.9
- SSTR3 (somatostatin receptor 3): biochemical pActivity 7.26
- SSTR4 (somatostatin receptor 4): biochemical pActivity 5.06
- SSTR5 (somatostatin receptor 5): biochemical pActivity 5.92
